Gene set: MDST8
Species: Homo sapiens
Database: Harmonizome dataset COSMIC Cell Line Gene Mutation Profiles
Description: cell line derived from large_intestine (Cancer Cell Line Encyclopedia)
Set type: cell line
Association: gene-cell line associations by mutation of gene in cell line
Measurement: gene mutation by data aggregation

Genes (1140):
KIAA1210, ABAT, ZFP28, CDCA5, COQ2, TNFRSF1A, DEFB133, SPTA1, STXBP5L, TRIM37, ENPP3, NLRC4, PCDHB14, GPR63, PLA2G4F, TESMIN, TRIM6-TRIM34, ZNF646, CYP2E1, MUC4, ZBTB16, PLCG1, LCN6, SGCZ, ADAMTS18,
SHANK2, SMARCA1, GPR171, VCAN, ALS2CL, PAX1, RGS4, SNX13, ERC1, EPB41L2, DSC3, ZNF296, CEP83, DIS3, MAGEB5, ACMSD, SFT2D2, RNF217, CDK6, TNS4, ABCA5, CACNA2D2, DNAH6, POLR3A, NDN,
NAPG, EDEM3, HOXB3, WFS1, ZDBF2, PKN1, C1GALT1, OC90, PIGR, YTHDF2, KRT25, TPTE2, NTHL1, ADAMDEC1, CACNA1A, PRKAA1, BAZ1B, MTMR14, STARD3, WDFY3, ARID1A, PIAS1, APC, ESPN, SESN1,
TAF5L, WDR19, AGPAT5, HTT, XPOT, OR1F1, MGAM, FLNB, FCAR, CRIPAK, ZNF160, GRIN3A, PCDHGA8, CC2D2B, PDP2, SKAP1, VILL, ATP13A1, ZC3H6, IL18R1, TGM6, MKRN3, DDX23, CDH12, NUP85,
GUCY2F, SEPTIN7, ACAP2, OR51H1, DPYS, SMARCA5, TTN, RERGL, DUSP12, LRRC46, PTPRN, RPL28, KIF3B, IKZF1, ATP8B4, CILP, TNFRSF25, RYR1, SNAPC4, CR1, FREM3, SLC4A3, TNNI3K, CLNK, CRHR1,
ELN, XAB2, MYCBPAP, ZC3HC1, PPIE, RFX3, STAB2, SLC1A2, GAREM2, COL2A1, HEATR4, VWA5B2, CACNA1S, ARMC2, ADA2, MYOM2, ZNF488, NKAPL, ZNF234, SGTA, RGPD4, PSMB3, MUC7, DCLK2, GPR149,
CAMTA2, ISM2, RAB1B, BECN1, DEFB121, PITPNM3, OR51S1, SUGP1, H4C2, TRIM34, OR1S1, ATP2A3, MAP3K5, SRSF6, HPN, TNIK, NOD1, DOCK4, CEP290, OR5AN1, DYRK1A, OMD, ACTB, LRIG3, SLC4A4,
PSG2, RAB19, MTMR3, ZDHHC16, DNA2, YTHDF1, C1QTNF6, CDH2, LRP1B, PPP1R3A, CD1B, GPR50, DNAH17, NRG3, STIM2, RELA, DUSP10, STRBP, PLCH1, IQUB, IGSF8, CFH, WDR82, CRYBA4, ACACB,
PARP11, LRP2, FASN, CD1A, THBS3, STXBP4, PRSS54, MYH10, RPTOR, ASGR1, SULT1A1, KMT2C, SLC17A6, TSPAN12, CNTN5, NSD2, MMRN1, HDAC9, FRG2C, AGTR1, CRNKL1, HCN1, ZNF623, ACE, OVCH1,
TESK1, HERC1, MRC2, UPB1, HKDC1, OLFM4, TNS1, SERPINB7, DLC1, ABCA13, NLRP2, PSG11, LIMCH1, UPK3A, ZNF30, MDC1, DLG2, KLRD1, RPUSD1, PPARGC1A, NAV2, SLC22A25, AFF1, NMUR2, MMP3,
SEC63, ARFGEF1, SORL1, PA2G4, ZNF597, FBN3, SMURF1, CELSR3, USP6, ANO9, CALD1, KRTAP5-2, GLIS3, C1QTNF9B, CACNA1H, COG6, MAP1LC3A, EPHB3, ZNF551, AK9, FLT4, PGAM1, MYO7B, NEUROG1, OR1E1,
IGSF22, FTCD, OR52E4, FBXO39, ZNG1A, ADCY10, HNF1B, CNTNAP4, OR2T2, CCT8L2, KIAA0232, GBP1, SETX, ADGRG4, NCKAP5, ATRNL1, WSCD1, GIPC1, SEZ6L, VPS16, GRIN2A, PRKAB1, MAPK3, PHF3, P2RY11,
KRT35, FAT3, TBX15, ITSN1, CIZ1, SGSM3, CRB1, UGT3A1, DYSF, KIAA1671, TSPYL6, SAMD7, MPP3, DSCAM, OPTC, ZNF385D, SIGLEC14, LENG9, ZBTB40, PPAN-P2RY11, SLC4A5, PALM3, OR8J1, TATDN2, NOTUM,
XKR3, PABPC4, POU3F4, ZNF808, MTMR4, GRIA3, MYT1L, ARG1, NHERF4, TGM2, HEPH, GAB4, PRPF38B, PKD1L2, PKP1, SACK1B, EPB41L1, LCT, EML4, TMEM71, OR51T1, CHD5, FLII, RPRD2, PCDHG@,
SLCO1B3, SEC24B, EPHX1, TSKS, PCDHGA5, TAS1R2, SEMG2, TUBA3C, USP24, MIB1, PCED1B, PLD1, SYNGR4, NUCB2, PCDHGB6, CC2D2A, C1S, CEMIP, OR5M9, DSG4, WWOX, GIMAP4, SLIT3, FASTKD2, MYO18A,
HEXD, ADM2, AWAT1, CLSTN3, PLSCR4, PCNX2, VPS54, MESP2, APOB, BRD1, TAAR2, TRPC1, TWF2, NLRP12, TYRO3, PLCB2, UBE4A, NEURL4, GRM1, CEP164, CPA2, SERPINA2, TAS2R16, PIK3R4, HAL,
CD247, RB1CC1, SETD5, MTCL1, MYH7, LGR4, ODAD2, BFAR, RGL4, SMC6, ARHGEF26, CPA1, SLC16A12, CDH26, ALDH6A1, ICAM3, UNC13D, H3C10, COL13A1, NTNG1, TXK, PPA1, JAM3, RFFL, HLA-B,
ABCG1, KRTAP10-4, SPATA19, P4HA1, NDST2, SPHKAP, PI15, NECAB1, PRAMEF4, MARCO, ANAPC5, PAH, DTD1, NLRP8, MUC3B, SLC10A4, KRT34, ASCC3, GRM8, TRIOBP, CLASP1, KLK5, ERN2, PTEN, BTNL9,
SLX4, ZIC1, GRIA4, CMTR1, DNAH1, NR1D1, OR5H6, TNC, SLC34A2, NLRX1, AKR1B1, NYNRIN, GJC1, CDKN2A, ATP13A5, HIP1, PTPN14, UNC79, ZBTB8B, NPC1L1, FOXD4L1, CDK18, LY6G6F, EPHB6, PRICKLE2,
CHST8, ANKFN1, TGFB2, DISP3, NONO, RPP40, NBPF10, HSPA1L, ATP12A, SNAP47, SLC8B1, GABRA2, HMCN1, CXCR1, SMCR8, SLC22A3, PLCB1, OR9Q2, OR4A16, DLK1, PTPRT, CYP4B1, GBX2, PITPNM2, CHST4,
MCTP1, CADPS2, CHRNA7, PLG, MPO, REG1A, ARFGEF3, CCDC39, SSX2IP, RAD21L1, NPSR1, AHNAK, HTR1E, DSC2, OR5B21, RNF220, CNTN4, PLA2G12B, ITGBL1, PRRG3, CEP85L, CD84, RPGRIP1, VCF2, RBMXL3,
OR8B2, USP43, SAMSN1, PCLO, KRTAP4-7, UHRF2, HRNR, EHMT1, CLUH, LEPR, GALNT15, RP1L1, DDX60L, ZNF536, ADAM17, SIGLEC8, KCNQ1, HTATSF1, PLCL2, NCOA2, CRYBG1, ADGRB3, ASNS, PKHD1, NLRP11,
DUOXA1, BPIFB6, ATP2C2, TBC1D1, ERVFRD-1, PKD1, DCAF1, CCDC61, MUC12, RHO, STK4, ZC3H14, DCHS2, ADAMTSL2, APOC1, DCTN3, TOP3A, POTEJ, CCKAR, NEFM, LILRA2, RXFP3, KRT33A, NSD1, RSAD2,
GSK3B, UBE2E2, OSGIN2, LYG2, NRXN3, IL10, CCDC68, TCHHL1, GALK1, MPRIP, MUC2, ROS1, CPA5, APTX, PLEKHS1, SPATA16, ZNF423, CGNL1, SLC12A3, MAGI3, CFAP44, SLC7A14, NFU1, FAM47B, ADAMTS6,
ELOA3P, OR6C75, PLCB4, NTRK3, SNX20, BIRC6, METAP1D, EFR3B, SRCAP, KIF5A, CNTRL, CSRNP2, COL14A1, MYO3B, GYPB, BRAF, FILIP1, CD53, OR52I2, TRPM2, SERPINB11, SLC4A10, OR6C1, KLHL13, ZNF619,
CSMD2, IL36G, VWDE, CHRNA2, HERC2, ERC2, OR4C5, CHERP, STT3A, EML3, CDH17, CLCNKA, ZNF804B, COL4A1, CLK1, RIPK4, UBE3D, SCN3A, MATN4, DCLK3, KRTAP4-9, COL6A5, PRLR, SLIT1, RP1,
TAFAZZIN, SYNDIG1L, CRYGB, SAMD14, AGBL4, CASD1, SUMF1, AEBP1, NBAS, MLPH, BPIFC, ARHGAP25, CEP350, MAGEH1, DNAAF5, HYDIN, VIPR2, CDH10, ABL1, SLC26A8, KCNQ5, DDX4, RIMS2, MAP3K11, GPSM3,
SEMA5B, SLC18A1, ODF1, SERPINF2, ABCC4, RPS7, OR10S1, OR51E2, PPP3CA, ABLIM1, NR5A2, STK31, TMEM144, ANKRD17, MED12L, CAMK2D, PLOD3, SPTB, TRRAP, OR4X2, MYBPC1, TRAT1, CPNE4, MAST4, MXRA5,
DNAI1, CSF3R, IGSF3, CAMKMT, ZNF184, ERBB4, S1PR1, SCAND3, ATM, SLC3A1, BNC1, GTF2E2, RIPOR3, CYP11A1, GATAD2B, KCNA2, PTGDS, ST6GAL2, CCT6B, PXDN, CTPS1, NOP56, DNAH14, SLCO1A2, HASPIN,
KRIT1, TEK, NRDC, TUT1, RASGEF1B, ABCA3, ATP13A4, GRSF1, ZNF512B, LTBP4, MED13L, ADGRV1, BAZ2B, FSIP1, SYPL2, CHRM5, LAMC3, TDP1, TRIM32, YBX1, PCDHGA2, SULF2, AGT, PCDHB5, EVC2,
PTPRH, PRAG1, ASXL3, DAAM1, SLC37A1, ENKUR, ADCY1, CAPZA2, RXFP2, ITCH, CUEDC1, KIF20B, ARHGEF16, DNAJB5, TMEM184A, GPT, MYO9A, SMTNL1, ITLN2, COL4A3, PSMD11, ZNF563, TOP2B, FLG, AMZ1,
APH1B, NLRP5, ALPK2, CD300E, HR, PALMD, CXCL10, CCDC87, KRT20, APAF1, OR1E2, OR51A7, HLA-C, PIKFYVE, ACSM3, SYNE2, CEACAM5, FAT1, AHR, CHTF18, TMEM47, SLC37A4, ALLC, RELN, OXR1,
CTCF, VPS53, SYNRG, PMFBP1, OR13F1, KCNIP2, KATNAL1, SPMIP8, LRRC36, CSK, NFAT5, NOSIP, SLC6A5, ZNF625, FKBP1C, BTBD1, TMPRSS11B, IRAK1, ATRIP, OTOGL, REV3L, LY9, HYAL4, PKHD1L1, DMKN,
KIAA0319, ZNF683, CYB561, GLB1L2, NUP35, FNDC3B, CHI3L1, UGT2B17, KIF4B, BCL9, GON4L, ZNF236, BLTP2, BMPER, ARID5A, FOLH1, ZNF266, SPAG9, DNAH9, FRYL, DDX11, PAPPA2, MEI1, SRGAP3, TMCO5A,
IL36R, SLC9B2, CCDC121, SETD2, ADAMTSL1, DNAH11, TPX2, NLRP3, ERCC5, SYT2, CSMD1, ERO1A, LMTK2, CHRND, UBR3, METTL22, MAGEC2, ERP44, SLC5A12, EPC2, TRERF1, OR6M1, SCN11A, JCAD, VPS13D,
EDA2R, ERCC2, RBM15, LUZP4, FRG2B, APCDD1L, MUC3A, OR5D13, MADD, SLIT2, SHPRH, ASTN1, RAB36, PGP, MED1, PSD2, DMXL1, BRINP3, SCN9A, EIF4E3, SACK1D, LAMB3, CDC14A, CA9, LAMA2,
SEC24C, LTF, UNC80, KPNA7, TRIP4, MAGEB16, GALNT18, KCNQ2, OR4A5, VN2R1P, CLEC14A, CDC50A, ZDHHC8, SCARA3, RYR3, KDR, AGRN, PARP14, KRT31, OR4Q3, PYHIN1, PGLYRP3, DCAF6, BUD23, TGFBR3,
ZNF285, SERPINB13, NOTCH3, CELSR2, PCNX3, OR5I1, PSG3, KRT38, INTU, PLEKHG2, DSP, LHCGR, RARG, ZNF561, MOG, SLC26A7, APOA5, DDR1, ZSWIM3, KIF9, IDUA, FBXO30, FAM149A, FCRL5, ABCB1,
EIF3D, TENM1, PPFIA2, SLC22A6, KLC3, SLCO1B7, EML2, PRELID1, PTPRK, EXO1, PRKN, EPHA6, PDIA5, MTMR8, PRG4, TRAP1, LRRC23, MYO18B, BRD4, OR4D6, MBNL1, ANK3, TPSD1, NOTCH4, COL5A2,
MYLK3, DNAJC4, MUC16, OR5M8, DDX42, SIGLEC7, DSG3, FOXRED2, LAMB4, CRIM1, RAB13, NAALAD2, OR5L1, PDHA2, FMNL2, PRKDC, PIK3C3, FBXW10, KRTAP15-1, TMPRSS9, SERPINB12, DUOX2, CLDN18, CYP11B1, ZSCAN30,
BTBD6, DOK6, OR52E6, FBXO36, CDHR2, FNDC1, POLA2, VNN2, DMRTA1, MLYCD, GRAMD1B, FCGBP, RGL1, COL7A1, NEB, ANKRD35, TCF4, CAPZA3, WDR73, ALK, FRY, SLC39A6, KCNG2, SVIL, PRKCB,
IDO1, TPTE, XDH, SAMD9L, ADAM7, ATP1A3, ZBED4, THRB, PLEKHM1, PSMA7, ODAD3, CFAP43, PIBF1, EDAR, ANO5, CHRNA9, GPD2, CEP192, ZNF98, COL6A3, FLYWCH1, ST6GALNAC1, MMP1, TUBD1, SLC38A8,
AHNAK2, SYTL4, NOS2, PSG4, PLCXD2, SMG9, ZNF812P, NSUN7, USH1C, CBLC, MAST2, OR6C70, GRB14, P4HB, TAAR6, STAB1, NCOA6, CALCR, VPS13C, TMC7, LYG1, ABCB11, IRAK4, CHL1, OR5H14,
ANKLE1, CUZD1, SON, MAMDC2, PATL1, ZNF592, KIFC3, TRIM33, ST18, EI24, ADAM10, SEMA4F, OR2F2, MYH6, SH2D3C, CD36, DNAH3, URB1, CCSER1, PCDHB18P, RAC1, CACNA1E, RAD54L, KALRN, ANGEL1,
TRPM3, GPR162, LRP6, RAI2, SYNE1, CACNA2D3, SLC6A12, TRAPPC12, CD163, SERPINB8, LAMB2, ELOVL4, CRHBP, DSCAML1, PSMA8, RGMA, ZMYND10, PPFIA4, C3, NDST1, OSBPL8, CYTIP, MMADHC, GGT1, SHROOM2,
TMPRSS15, SMYD4, COL11A2, TMC3, NLGN1, SORCS3, RBFOX1, AK2, ADAM23, GAA, ABCA10, ALPK3, THSD7B, ITGAE, TUT7
